BRSK2 (Homo sapiens): relations recorded in curated interaction databases

BRSK2 interacts with B2M (IntAct/BioGRID) [PMID 32707033]; BCAR1 (BioGRID) [PMID 33001583]; BRSK1 (IntAct/BioGRID) [PMID 32707033]; CDC25B (BioGRID/HPRD) [PMID 15150265]; CDC25C (BioGRID/HPRD) [PMID 15150265]; COL1A1 (IntAct/BioGRID) [PMID 32707033]; COPS5 (IntAct/BioGRID) [PMID 22609399]; CRAMP1 (IntAct/BioGRID) [PMID 32707033]; FZR1 (BioGRID) [PMID 23029325]; HSPH1 (BioGRID) [PMID 36736316]; KBTBD7 (IntAct/BioGRID) [PMID 20562859]; MAPT (BioGRID) [PMID 21985311]; PPP6R3 (BioGRID) [PMID 36736316]; PRKAA1 (BioGRID) [PMID 16306228]; RAC3 (BioGRID) [PMID 31871319]; RHOB (BioGRID) [PMID 34079125]; RHOJ (BioGRID) [PMID 31871319]; RIGI (BioGRID) [PMID 32513696]; S100A2 (BioGRID) [PMID 33961781]; SFN (IntAct) [PMID 36931259]; TP53 (BioGRID) [PMID 32807901]; TRAF6 (IntAct/BioGRID) [PMID 32296183]; TRIM25 (BioGRID) [PMID 29117863]; VCP (BioGRID) [PMID 23907667]; WEE1 (BioGRID/HPRD) [PMID 15150265].
BRSK2 interacts with YWHAE (IntAct) [PMID 36931259].